# regulation of p38MAPK cascade (GO:1900744)

Organism: Mus musculus
Source: miEAA, GO Annotations indirect mature

microRNAs (5):
- mmu-miR-136-5p
- mmu-miR-219a-5p
- mmu-miR-122-5p
- mmu-miR-149-5p
- mmu-miR-17-5p
